# DNA Damage Tolerance (GO:0006301)

Organism: Homo sapiens
Source: Enrichr library GO Biological Process 2026
Set type: genes annotated to a Gene Ontology biological process
Resource: http://www.geneontology.org/

Genes (29):
AKTIP BRCA1 DTL FAAP20 MAD2L2 MSH2 PARP10 PCLAF PCNA POLH POLI POLK POLN PRIMPOL RAD18 REV1 REV3L SPRTN UBE2A UBE2B UBE2N UBE2NL UBE2V1 UBE2V2 USP10
USP43 VCP WDR33 ZBTB1
